# Boucher-Neuhauser syndrome

Organism: Xenopus tropicalis
Source: Alliance of Genome Resources disease annotations
Evidence codes: IEA electronic annotation

A syndrome characterized by spinocerebellar ataxia, hypogonadotropic hypogonadism, and chorioretinal dystrophy that has material basis in homozygous or compound heterozygous mutation in PNPLA6 on 19p13.2.

Associated genes (2):
- pnpla7 (patatin-like phospholipase domain containing 7): implicated via orthology, IEA based on sws (Dme)
- pnpla6 (patatin like phospholipase domain containing 6): implicated via orthology, IEA based on PNPLA6 (Hsa), sws (Dme)

Identifier: DOID:0111265
Synonyms: ataxia-hypogonadism-choroidal dystrophy syndrome; BNHS; chorioretinal dystrophy, spinocerebellar ataxia, and hypogonadotropic hypogonadism
Parent terms: is a autosomal recessive disease; is a hypogonadism; is a syndrome; is a fundus dystrophy; is a Spinocerebellar Ataxias
